Organism: Homo sapiens
Source: Probes & Drugs

Targets (5):
- CYP2C9 (cytochrome P450 family 2 subfamily C member 9): biochemical pActivity 5.74
- CYP3A4 (cytochrome P450 family 3 subfamily A member 4): biochemical pActivity 5.25
- CYP1A2 (cytochrome P450 family 1 subfamily A member 2): biochemical pActivity 5.83
- CYP2D6 (cytochrome P450 family 2 subfamily D member 6 (gene/pseudogene)): biochemical pActivity 6.4
- CYP2C19 (cytochrome P450 family 2 subfamily C member 19): biochemical pActivity 7.04

Compound: PD181985
